DDIT3 (DNA damage inducible transcript 3)
Homo sapiens, ChEA3 tissue library, liver

Content: genes co-expressed with the factor in samples of this tissue

Co-expressed genes (300):
HSPA5 HERPUD1 DNAJB11 LCN9 CRELD1 MANF TMEM50B TSPYL2 ZNF165 LGI4 MOSPD1 CRELD2 HSP90B1 PDIA3 PDIA6 MIA-RAB4B ERP44 SPINK1 SSXP10 PDIA4 GGTLC5P MAGED4B HNRNPA1P27 CLDN18 PLEKHH1
OFD1 AC226119.4 CXCL17 PGF MIS12 TBC1D3K DUSP13B RPRM DDOST MRPL18 SPINT1 NRDC SLC1A3 MSTO1 S100A13 TCEAL9 ANAPC4 HYOU1 ZNF204P AFP FLRT3 CASK PRDX4 FYRD1 HNRNPA1P64
EPCAM RP11-134F2.8 ZG16 TRNP1 RFX6 COL4A5 H2AP PKDCC COL4A6 BATF3 GGT3P ZNF761 GOLM1 C1QL2 DRAXINP1 SLC25A36 ZSCAN12P1 TMED9 ZNF558 PRSS46P KRTDAP FAM9A OTX2 ZNF223 RP11-420K14.1
HS6ST2 ZDHHC9 NAP1L4P1 TMEM41B ZNF195 ERP29 NSUN7 GPC3 CNOT11 DOCK3 VN1R51P OR8Q1P TOP3B NEU1 RAB1A EBF4 STX3 AK4 RCBTB1 OCLN GGTLC3 ZNF177 CH17-248H7.2 ESRP1 CTD-2503O16.1
STT3A ZNF614 MAGED1 AC013268.3 ZNF211 MS4A18 TRPV6 ISX AKAP17A GAS2L1P2 RAB15 MORF4L2 SMARCA1 PWWP3B ATP2A2 BCORL1 TNFRSF10B HEXA MSTO2P LAMA1 FKBP11 CAPN12 ZSCAN4 PRPF39 ASXL1
SLC35A2 KCND1 CAPRIN2 DNAJC3 PKIB TCEAL8 CALR SEC11A BRICD5 IHH MUTYH FAM241B NUDT9 RP11-417L14.1 MYO3A PTPRM IFRD1 P2RY6 CYMP UBE2Q2 ZNF160 NUCB2 AC078899.3 DERL2 CYP2R1
PRSS16 RAB17 AC087762.1 NEDD4L VAT1 LAMTOR3 RPN2 LHFPL2 PDCL3P4 FLRT2 ZMYM3 TXNDC12 HEPH AL355480.4 OOSP2 XXBAC-BPG111L9.8 MEP1A PARM1 PRKCSH ALOX15B IGSF3 LAPTM4A FMOD TCP1 NR0B1
WSB1 ZNF547 F11R ZNF391 SCMH1 OSTC PACSIN2 CDX2 PDIA5 CNKSR1 ZNF432 MYRFL RFPL3 CEACAM19 AK4P1 NT5C2 ATAD1 OVOL2 STK39 NCAPD2P1 EDA SOAT2 EDA2R OSBPL2 FAM219B
CACNA1F SYT6 TOP6BL CPT1B ZNF202 FGB ALPK3 C1orf52 PVR UNC93A SAT1 CATSPERH SLC29A2 CD3D RADX ZNF222 MRPS6 IL37 OVOL1 SELENOK TMEM31 MAP3K15 HMGB3P31 SALL4 BEX4
CTD-2331H12.5 PRDX1 DVL3 PHF23 SEL1L SLC9A6 BAMBI RBPJ RCC2P6 MANBA FAF2 RBM11 GFPT1 BIN1 CDS1 UBQLN4 SURF4 PGM3 RP5-1187M17.10 HMGN1 TFCP2L1 ASB12 CTAGE8 TYRO3 RGL3
REEP1 PPP4R3A MOGS SRPRB DDX56 STT3B AC012501.3 C10orf88 ZNF415 TMEM164 CD63 ZUP1 YTHDC1 GANAB IGF2BP2 CIB2 ACSL4 WASH6P MBD1 ARFIP2 JADE3 ZRANB3 FUNDC1 SDF2 CLDN6
CBX3P6 CANX IWS1 RP11-560L11.1 SRSF12 BTG3 FAM174B ADPGK SLC25A14 CPHL1P NECTIN2 TPP1 LMAN2L MOV10 F2RL1 HOOK3 SYTL5 RGPD6 DHX32 KDM5C ANO9 AC112497.1 GGA3 AP1G2 CLEC18C
